Organism: Mus musculus
Source: singleCellBase
Tissue: Kidney

Markers, PMID 33301705 (1):
- Mki67 (antigen identified by monoclonal antibody Ki 67)

Cell type: Proliferating cells, Kidney
Papers: The Nuclear Receptor ESRRA Protects from Kidney Disease by Coupling Metabolism and Differentiation
